# CRM1 export pathway

Organism: Homo sapiens
Source: Rat Genome Database Pathway Ontology annotations
Evidence codes: TAS traceable author statement

CRM1 export pathway is involved in trafficking a subset of mRNA as well as other RNA particles. Depending on the adaptor proteins that recruit CRM1 to cargo, there are several routes of export.

Genes annotated directly (12):
- ELAVL1 (ELAV like RNA binding protein 1): TAS PMID:23583578
- RAN (RAN, member RAS oncogene family): TAS PMID:23583578
- XPO1 (exportin 1): TAS PMID:23583578
- RANBP1 (RAN binding protein 1): TAS PMID:23583578
- ANP32B (acidic nuclear phosphoprotein 32 family member B): TAS PMID:23583578
- NUP98 (nucleoporin 98 and 96 precursor): TAS PMID:23583578
- EIF4E (eukaryotic translation initiation factor 4E): TAS PMID:23583578
- NXF3 (nuclear RNA export factor 3): TAS PMID:23583578
- LRPPRC (leucine rich pentatricopeptide repeat containing): TAS PMID:23583578
- RANBP2 (RAN binding protein 2): TAS PMID:23583578
- ANP32A (acidic nuclear phosphoprotein 32 family member A): TAS PMID:23583578
- RANGAP1 (Ran GTPase activating protein 1): TAS PMID:23583578

Identifier: PW:0001626
Parent terms: is a mRNA nuclear export pathway
